atp11b
Homo sapiens, Harmonizome dataset GeneRIF Biological Term Annotations

ATPase, class VI, type 11B. P-type ATPases, such as ATP11B, are phosphorylated in their intermediate state and drive uphill transport of ions across membranes. Several subfamilies of P-type ATPases have been identified. One subfamily transports heavy metal ions, such as Cu(2+) or Cd(2+). Another subfamily transports non-heavy metal ions, such as H(+), Na(+), K(+), or Ca(+). A third subfamily transports amphipaths, such as phosphatidylserine.[supplied by OMIM, Feb 2005] (NCBI Entrez Gene Database, 23200)

Set type: biological term
Association: gene-biological term associations from literature-supported statements describing functions of genes
Measurement: association by literature curation

Genes (4):
- ATP11B (ATPase phospholipid transporting 11B (putative))
- VAMP4 (vesicle associated membrane protein 4)
- HLTF (helicase like transcription factor)
- STX6 (syntaxin 6)
